Relations of Homo sapiens UTP4 in MSigDB transcription factor motif sets, through Pathway Commons

UTP4 has its expression controlled by MAX; MSX1; MYC; YY1.